Organism: Homo sapiens
Source: Harmonizome dataset HMDB Metabolites of Enzymes
Set type: metabolite
Association: protein-metabolite associations by manual literature curation
Measurement: association by literature curation

Genes (34):
CES1, APOA5, P4HB, MGLL, CEL, CPT1A, APOE, PNPLA4, LIPC, PLB1, LIPG, MOGAT1, SLC27A1, LPL, PNPLA3, APOB, APOC3, LIPE, APOA4, CPT1B, LIPA, PNLIPRP1, CPT2, MOGAT2, PNLIPRP2,
DGAT1, CD36, DGAT2, MTTP, PNLIP, APOA1, MOGAT3, LIPF, CETP

Gene list: TG(15:0/o-18:0/18:4(6Z,9Z,12Z,15Z))
Link: http://www.hmdb.ca/metabolites/HMDB43824
